Domain of unknown function DUF1900
Homo sapiens, Harmonizome dataset InterPro Predicted Protein Domain Annotations

Link: https://www.ebi.ac.uk/interpro/entry/IPR015049
Set type: protein domain
Association: protein-protein domain associations by sequence similarity to domain signatures
Measurement: association by computational motif search

Genes (7):
- CORO1A (coronin 1A)
- CORO1C (coronin 1C)
- CORO1B (coronin 1B)
- CORO7 (coronin 7)
- CORO6 (coronin 6)
- CORO2A (coronin 2A)
- CORO2B (coronin 2B)
